Gene list: PMC4149353-pone.0102909.s009.xlsx-Striatum PD DOWN-Symbol
Species: Homo sapiens
Database: Enrichr library Rummagene signatures
Study: PMC4149353
Set type: gene sets mined from supplementary tables of open-access papers
Resource: https://rummagene.com/

Labelled down (16):
ALB, CD99, CHFR, CNP, GAP43, HAPLN2, HBA1, HBA2, HBB, HBD, MBP, OMG, RPS27A, UBA52, UBB, UBC
